# CHEMBL62231

Organism: Homo sapiens
Source: DSigDB
Evidence: ChEMBL activity

Targets (1):
- SLC9A1 (solute carrier family 9 member A1)
